Organism: Bos taurus
Source: Gene Ontology annotations
Aspect: biological process
Evidence codes: IEA electronic annotation; ISS sequence or structural similarity

Genes annotated directly (3):
- HIF1A (hypoxia inducible factor 1 subunit alpha): involved in, IEA
- SMAD3 (SMAD family member 3): involved in, IEA
- TGFB2: involved in, ISS

Further genes annotated to more specific terms (1):
GATA6

GO term: regulation of transforming growth factor beta2 production
Any process that modulates the frequency, rate, or extent of production of transforming growth factor-beta2.
Identifier: GO:0032909
Synonyms: regulation of TGF-B2 production; regulation of TGFB2 production; regulation of transforming growth factor-beta2 production
Parent terms: is a regulation of transforming growth factor beta production
Regulates: regulates transforming growth factor beta2 production
Child terms with annotated genes: negative regulation of transforming growth factor beta2 production (1)
